Organism: Homo sapiens
Source: Rat Genome Database Pathway Ontology annotations
Evidence codes: EXP inferred from experiment; IEA electronic annotation

Genes annotated directly (5):
- NFS1 (NFS1 cysteine desulfurase): IEA from KEGG
- NTPCR (nucleoside-triphosphatase, cancer-related): EXP from SMPDB; IEA from KEGG
- SLC19A2 (solute carrier family 19 member 2): EXP from SMPDB
- THTPA (thiamine triphosphatase): EXP from SMPDB; IEA from KEGG
- TPK1 (thiamin pyrophosphokinase 1): EXP from SMPDB; IEA from KEGG

Pathway: thiamine metabolic pathway
Those metabolic reactions involving thiamine, a water-soluble vitamin of the B complex. It is synthesized in bacteria, fungi and plants while animals obtain thiamine from food. Thiamine insufficiency results in a condition called beriberi.
Identifier: PW:0000136
Parent terms: is a metabolic pathway of cofactors, vitamins, nutrients
